Set: tinea capitis
Species: Homo sapiens
Database: Harmonizome dataset DISEASES Text-mining Gene-Disease Association Evidence Scores
Description: A dermatophytosis that results_in contagious fungal infection located_in scalp, located_in hair of head, located_in eyebrow or located_in eyelash, has_material_basis_in Ascomycota fungi that belong to a group called dermatophytes and has_symptom itching of the scalp, has_symptom pus filled lesions on the scalp, and has_symptom patches of hair loss, sometimes with a 'black dot' pattern. (Human Disease Ontology, DOID_4337)
Set type: disease
Association: gene-disease associations from automated text-mining of biomedical literature
Measurement: association by text-mining

Genes (34):
- ELOA3BP (elongin A3 family member B, pseudogene)
- KATNAL2 (katanin catalytic subunit A1 like 2)
- ELOA3P (elongin A3, pseudogene)
- PIAS2 (protein inhibitor of activated STAT 2)
- CDO1 (cysteine dioxygenase type 1)
- PLEKHG5 (pleckstrin homology and RhoGEF domain containing G5)
- SQLE (squalene epoxidase)
- CTNNA3 (catenin alpha 3)
- XRCC5 (X-ray repair cross complementing 5)
- CARD9 (caspase recruitment domain family member 9)
- ARHGEF16 (Rho guanine nucleotide exchange factor 16)
- NLRP3 (NLR family pyrin domain containing 3)
- B4GALNT2 (beta-1,4-N-acetyl-galactosaminyltransferase 2 (SID blood group))
- FES (FES proto-oncogene, tyrosine kinase)
- RDH11 (retinol dehydrogenase 11)
- LGALS4 (galectin 4)
- CTSB (cathepsin B)
- XRCC3 (X-ray repair cross complementing 3)
- PAX8 (paired box 8)
- FLNA (filamin A)
- SYK (spleen associated tyrosine kinase)
- XRCC1 (X-ray repair cross complementing 1)
- TGFBR2 (transforming growth factor beta receptor 2)
- MS4A2 (membrane spanning 4-domains A2)
- ERCC2 (ERCC excision repair 2, TFIIH core complex helicase subunit)
- FLNC (filamin C)
- CBS (cystathionine beta-synthase)
- PTCH1 (patched 1)
- MUC5B (mucin 5B, oligomeric mucus/gel-forming)
- CARD17P (caspase recruitment domain family member 17, pseudogene)
- NF2 (NF2, moesin-ezrin-radixin like (MERLIN) tumor suppressor)
- ITGA2 (integrin subunit alpha 2)
- KRAS (KRas proto-oncogene, GTPase)
- B3GAT1 (beta-1,3-glucuronyltransferase 1)
